Organism: Homo sapiens
Source: Gene Ontology annotations
Aspect: molecular function
Evidence codes: EXP inferred from experiment; IBA biological aspect of ancestor; IDA direct assay; IEA electronic annotation; IMP mutant phenotype

Genes annotated directly (1):
- MMUT: enables, EXP PMID:1346616; IDA PMID:1978672; IDA PMID:21138732; IDA PMID:24458; 8 more

GO term: methylmalonyl-CoA mutase activity
Catalysis of the reaction: (R)-methylmalonyl-CoA = succinyl-CoA.
Identifier: GO:0004494
Parent terms: is a intramolecular transferase activity
